# pyridoxine biosynthetic process

Organism: Dictyostelium discoideum
Source: Gene Ontology annotations
Aspect: biological process
Evidence codes: IBA biological aspect of ancestor; IEA electronic annotation

The chemical reactions and pathways resulting in the formation of pyridoxine, 2-methyl-3-hydroxy-4,5-bis(hydroxymethyl)pyridine, one of the vitamin B6 compounds.

Genes annotated directly (2):
- DDB_G0278107 (pyridoxamine-5'-phosphate:oxygen oxidoreductase): involved in, IEA
- DDB_G0288299 (vitamin B6 biosynthesis family protein): involved in, IBA

Identifier: GO:0008615
Synonyms: pyridoxine anabolism; pyridoxine biosynthesis; pyridoxine formation; pyridoxine synthesis
Parent terms: is a pyridoxine metabolic process; is a vitamin B6 biosynthetic process
